Organism: Gallus gallus
Source: Gene Ontology annotations
Aspect: biological process
Evidence codes: IBA biological aspect of ancestor; IEA electronic annotation

Genes annotated directly (4):
- SNX8 (sorting nexin 8): involved in, IBA; IEA
- TRAPPC10 (trafficking protein particle complex 10): involved in, IBA
- TRAPPC2 (trafficking protein particle complex 2): involved in, IBA
- TRAPPC2L (trafficking protein particle complex 2 like): involved in, IBA

Genes annotated directly: involved in, IEA (6):
EHD3, RAB14, RBSN, RUFY1, SNX1, UHRF1BP1L

GO term: early endosome to Golgi transport
The directed movement of substances from early endosomes to the Golgi.
Identifier: GO:0034498
Synonyms: PGE to Golgi transport; post-Golgi endosome to Golgi transport
Parent terms: is a retrograde transport, endosome to Golgi; is a Golgi vesicle transport
